Organism: Homo sapiens
Source: Harmonizome dataset Klijn et al., Nat. Biotechnol., 2015 Cell Line Gene CNV Profiles
Set type: cell line
Association: gene-cell line associations by copy number variation of gene across cell lines
Measurement: copy number variation by microarray

High copy number (1645):
PCSK9, BSND, TMEM61, RASA3, MCF2L, TFDP1, TMEM255B, F7, ADPRHL1, ATP4B, SLC9D1, LINC00552, GRK1, LINC00452, GAS6-AS1, GAS6-DT, SWINGN, GAS6, LOC100506016, DCUN1D2, SOX1-OT, ATP11A, SOX1, PCID2, PROZ,
ATP11AUN, F10, CUL4A, TUBGCP3, LAMP1, ARPC5, APOBEC4, MIR548AR, CDC16, MIR4502, UPF3A, CHAMP1, GRTP1, ARHGEF7, SPACA7, MCF2L-AS1, TEX29, CARS2, NAXD, ING1, RGL1, LOC440704, FAM163A, COL4A2, RAB20,
COL4A2-AS1, ITGBL1, FARP1, USP24, IRS2, STK24, NCF2, LOC100507634, MIR4422, ANKRD10, PRECSIT, ANKRD10-IT1, COL4A1, EFNB2, IPO5, ARGLU1, ARGLU1-DT, LINC00443, TNN, DOCK9, MRPS14, CACYBP, ZDHHC11, GGACT, PCCA-AS1,
LOC100507654, TMTC4, COLGALT2, CLYBL, MIR3170, RNF113B, TM9SF2, SLC10A2, NNT-AS1, NNT, C5orf34, PAIP1, ZIC2, ZIC5, MYO16, GLRX2, RO60, UCHL5, C1orf21, HMGCS1, TMEM267, CCL28, SLC15A1, TOR1AIP2, CEP350,
MIR4306, MYO16-AS1, PCDH17, LINC00460, TOR1AIP1, TDRD5, TSEN15, PCCA, RGS2, NALCN-AS1, MRPS30, ABCC4, FGF14-IT1, METTL21EP, BIVM-ERCC5, BIVM, BRD9, ERCC5, CLDN10-AS1, RGS1, RNU6-83P, ZDHHC11B, MIR623, FKSG29, CDC73,
GPC6-AS2, GPR52, UGGT2, NPHS2, TPP2, HCN1, SMG7, LOC100506674, UBAC2, RGS13, MIR4426, RABGAP1L, DAOA-AS1, MIR1278, B3GALT2, FGF14, FGF14-AS2, GPR183, UBAC2-AS1, PRG4, GPR18, POGLUT2, DAOA, METTL21C, PTGS2,
MIR4654, TRIP13, GPR180, TDRD3, NALCN, LINC01194, LINC00343, TEX30, NKD2, TNFSF13B, LIG4, ABHD13, AXDND1, RICTOR, PDC, PRDM9, TPR, KCNT2, LRTM3, ODR4, TGDS, LOC100506766, MIR4705, FGF10, OCLM,
LOC100506688, LINC02899, MIR4735, MIR3169, TPPP, MIR2681, SYT10, RGS21, RGS4, PURPL, SLC12A7, PGLYRP3, EXOC3-AS1, EXOC3, DCT, LOC100130746, SOX21, CEP72, GUSBP1, LOC100506217, PLA2G4A, LSP1P3, MIR4456, CDH18, SLC9A3,
CCDST, PMCHL1, NDUFS6, MRPL36, FLG2, CRNN, SLC9A3-OT1, LOC100288152, MIR4635, NUF2, RGS18, AHRR, LINC01511, CLPTM1L, CDH9, KCNN3, ICE1, LCE5A, CRCT1, MIR4457, SLC6A3, LORICRIN, TERT, UBE2QL1, CDH12,
CAPRIN2, PRR9, LINC02145, MED10, IPO8, KPLCE, LCE4A, LCE2A, LCE2C, LCE2B, LCE2D, LCE3E, IRX1, LINC01019, PLEKHG4B, PDCD6, LINC00941, CCDC127, BRINP3, SLC6A18, GJA5, OSMR, LRRC14B, LCE3D, LCE3A,
LCE3B, LCE3C, TENT4A, HDAC4, INSYN2A, MIR3974, LCORL, USP17L30, LOC100288392, USP17L21, USP17L28, USP17L22, USP17L20, LOC650293, USP17L5, USP17L29, USP17L26, USP17L27, USP17L24, USP17L25, HMX1, USP17L19, USP17L17, USP17L15, USP17L13,
USP17L12, USP17L11, USP17L10, USP17L18, FAM90A26, USP17L9P, USP17L6P, NCAPG, IRX4, LIFR, MAEA, LPCAT1, GJA8, OVOS2P, SDHA, IRX2, LOC100133461, NDUFA10, EGFLAM, NSUN2, CTBP1-DT, LOC100130872, SRD5A1, LELP1, LOC100506858,
SLC6A19, LINC01018, FAM184B, AFAP1-AS1, MED28, AGAP1, AFAP1, SH3BP4, MIR2467, LOC100128563, IRX2-DT, PLCZ1, MIR4269, CAPZA3, GPHRB, LOC284561, CTBP1, NBPF9, EGFLAM-AS2, DCAF16, OR6B2, MIR378D1, MIR4275, PDE3A, DLG4,
MIR324, CTBP1-AS, ADAMTS16, SLC2A4, MGC16025, RECQL, DOCK1, PHF23, DVL2, ACADVL, ELP5, CTDNEP1, GABARAP, CLDN7, LOC150935, PABPC1P2, MYO10, LAP3, DAP, MIR3650, LIFR-AS1, MIR4277, GYS2, GOLT1B, MIR4786,
ASGR1, AEBP2, TCERG1L, DUSP28, ANKMY1, SPX, USP40, SDHAP3, LOC728613, LOC728040, LDB2, RNPEPL1, CAPN10, AFM, CRMP1, YBX2, GPC1, TADA2B, SNED1, DRD5, KIF1A, AREG, COX7B2, UVSSA, C4orf50,
GRPEL1, TBC1D14, BST1, NOS1AP, SLC34A2, SORCS2, PP14571, MIR149, DGKD, TAPT1-AS1, MIR4441, MIR4440, GPR78, ALB, RNVU1-7, NBPF11, UGT1A6, AQP12B, AQP12A, GPR35, SLCO1B3, UGT1A7, AFP, PASK, LOC100129931,
PDZK1, CD160, MTERF4, PYROXD1, GPHRA, UGT1A9, CPZ, LOC100505498, EGFLAM-AS4, AGXT, ACOX3, MTHFD2L, SLIT2-IT1, RGS12, LOC728208, UGT1A10, DNER, LOC401040, OR6B3, PRR21, JAKMIP1, LINC01085, LRPAP1, DPYSL4, HGFAC,
TAPT1, UGT1A8, UGT1A5, CFAP184, HDLBP, FBXO36, TRIP12, COPS9, TRMT44, DOK7, LRP1B, LOC200772, LOC389199, ZBED11, SLCO1A2, PSAPL1, ANO7, PPP1R7, TMED11P, FLJ35816, SPON2, IAPP, MAB21L4, SLCO1B7, GAL3ST2,
ARL5A, MIR4278, GBX2, ASB18, FARP2, FBXL5, OTOS, SLIT2, SLCO1C1, WDR1, DOCK10, GIGYF2, EVC, AGAP1-IT1, KCNJ13, MIR378C, DRC11, WFS1, RASSF6, LOC285484, PPP2R2C, RNF212, CUL3, ACKR3, UGT1A4,
EPGN, ACVR2A, SMIM20, UGT1A3, CD38, SNORC, SLC2A9, ADRA2C, SH3TC1, NEB, ARHGAP15, DNAJB3P, MIR4274, ATG9A, CC2D2A, FGFBP2, ABCB6, LINC00955, ANKZF1, INPP5A, LOC728763, TEX41, MIR548I2, DIS3L2, QDPR,
FGFBP1, CXCL2, CLRN2, SLC16A14, MIR1471, NPPC, PID1, KIF5C, ABLIM2, LOC391636, NOP14-AS1, SAG, EFHD1, HTT, MSANTD1, RAB28, PPBPP2, CXCL3, NGEF, CACNB4, LINC01096, NKX3-2, LINC01097, NOP14, GAK,
MIR4798, HSP90AB2P, GBA3, EVC2, LINC01168, LOC100506393, SEL1L3, ASIC4, JAKMIP3, CHPF, LOC100505824, HYDIN2, NBPF12, COPS7B, PDE6D, PROM1, LINC01587, TMEM175, MIR562, SEPTIN2, ROPN1L, MIR3138, CXCL5, ADCY2, NYAP2,
SOD3, ZNF518B, CLNK, ADGRA3, EREG, TBC1D19, MIR4439, MIR95, CFAP46, STK32B, ARMC9, LINC01020, CLEC10A, KCNIP4, UGT1A1, GRK4, HTT-AS, GABRG1, STK16, GLB1L, TUBA4A, ARL4C, LOC100286922, TUBA4B, FAM86EP,
ASGR2, GABRA2, HTRA3, ANKRD33B, PTH2R, PTHLH, MIR153-1, DNAJB2, PTPRN, SP100, LOC100133299, SLC75A1, SP110, CCDC149, ARL6IP6, STX18-AS1, PRPF40A, STIM2, LOC100505912, LOC652119, DUX1, STX18, INPP5D, PTMA, MIR1244-1,
TEX44, SCARNA5, ATG16L1, SCARNA6, NMUR1, MROH2A, STK32C, IRS1, QTMAN, BASP1-AS1, DGKQ, RHBDD1, SP140, PARD3B, PWWP2B, KYNU, FLJ43879, B3GNT7, CCKAR, TMEM198, MIR3132, RNF115, MIR4777, CHD1L, SLCO1B1,
FRG2B, LOC728989, GABRA4, LINC00471, ZEB2, RESP18, ADD1, TWIST2, DHX15, MIR573, CPEB2, LOC100287387, NKX6-2, ZRANB3, EEF1B2, SNORA41, GCSHP3, SNORD51, NDUFS1, INO80D, CMKLR2, C2orf72, IDUA, SLC26A1, FGFRL1,
RIF1, TNFAIP6, NEU2, MIR4773-2, MIR4773-1, FBXO39, MIR3133, PPARGC1A, CXCL1, PF4V1, STK25, BACC1, BCL6B, MIR497, MIR195, RNASEK-C17orf49, MIR497HG, NSG1, CDH10, EPC2, ZFAND2B, RETREG2, KIAA0232, C6, RETREG1,
LOC100130744, RNASEK, FLJ36777, CFAP99, LINC02870, CPEB2-DT, NPR3, SPAG16, MIR572, SPEG, THSD7B, GDNF, SP140L, D2HGDH, ERBB4, FMNL2, FAM53A, ZFYVE28, CMBL, ZDBF2, MARCHF6, LOC387720, FOXI2, LOC200726, OBSL1,
CRIPAK, VIL1, AMACR, ALPP, ALPG, ECEL1P2, CPLX1, MARCHF4, CTNND2, LINC01107, ADAM23, CYTL1, TRIO, OTULINL, OTULIN, ASB1, LOC100129917, MAP2, CDH6, LGI2, SNORD82, R3HDM1, NUCLEOLIN, HJURP, GHR,
EIF4E2, COL4A4, PIKFYVE, BOD1L1, MIR5702, SNORA75, SNORD20, MSL3B, C1QTNF3-AMACR, MIR218-1, KCNIP4-IT1, PDIA3P1, TNIP2, LOC646736, MIR5091, CAB39, FAM193A, PPBP, SEPSECS-DT, ZBTB49, CFAP90, PF4, MAN2B2, LYAR, GMPPA,
DES, DNPEP, PSMD1, HTR2B, TMEM128, AGFG1, MIR5703, PCGF3, USP37, ATIC, NSD2, XAF1, IDH1, EPHA4, ECEL1, FAM124B, NMI, RBPJ, ALPI, CHRND, LOC729770, TIGD1, CHRNG, MIR5001, CPS1,
OTOP1, LOC100507054, IDH1-AS1, LOC100509490, FLJ38379, RNF4, SCARNA22, PDE6B, PLCXD3, CXCL6, LETM1, ADGRA1, MIR4438, LOC93622, RBM43, LYPD6B, RTP5, SLC16A11, ATP5ME, MYL5, SLC49A3, TEKT1, NHEJ1, SLC45A2, BNIP3,
CNPPD1, CXCL8, SLC23A3, BASP1, ANKH, CTDSP1, MIR26B, LRRC27, FASTKD2, LINC01963, CEP135, PTGER4, CYP27A1, PRKAG3, PLCD4, CRYBA2, MIR3131, CFAP65, IHH, LOC100129175, FEV, LINC00608, MIR375, CDK5R2, WNT6,
WNT10A, CMAS, TTC33, NEU4, GALNT13, KCTD8, CPS1-IT1, MXD4, HAUS3, MIR4800, MIR3130-1, MDH1B, MIR3130-2, FMO5, PRLR, ANAPC4, XRCC5, ITM2C, LOC151484, GPR55, FLJ32255, LOC730974, RND3, SPATA3, CCT5,
ARL9, SH3BP2, CNOT9, DYTN, TMBIM1, ABCA12, ARPC2, OXCT1, RIMOC1, MIR128-1, LOC100506713, KLF7, RPL37, LOC100506548, SNORD72, GPBAR1, AAMP, FBXO4, LOC100130451, LYPD6, ABCA11P, LOC153684, LOC100132356, MMADHC, PDZD2,
ANXA2R, MIR571, PRKAA1, LOC93463, DIRC3, PRSS56, MIR4297, BARD1, PNKD, PTPRE, SEPSECS, RAPH1, RXFP3, DNAPTP3, KCNJ3, SRP72, PIGG, PI4K2B, BEND4, ALOX12, PDCD1, DEFB131A, PCDH7, LOC728323, PHOX2B,
FN1, MTMR12, LOC100506191, LOC654342, PRKAB2, CTLA4, PPAT, PAICS, AASDH, LOC100506639, MSX1, RAB3GAP1, MRFAP1, PER2, C1QTNF7, CBFA2T3, KNDC1, ZNF721, C1QTNF3, ZFR, HES6, MIR579, LOC151475, LOC100129697, TRPM8,
C10orf90, LCT, LOC100507600, MCM6, LOC648987, MIR4637, UBXN4, LOC100128508, LOC344967, TUBGCP2, ZNF622, DARS1, NELFA, STK36, N4BP2, SLC30A9, DCAF4L1, MIR943, TTLL4, NPS, SLC11A1, ZNF141, ASPNAT, BOK-AS1, ZNF718,
LOC285095, CATIP, ATP8A1, LOC643387, SLC16A13, TMEM33, EBF3, POLN, CREB1, MGMT, COL4A3, HS3ST1, NRP2, MRPL44, SNORD11, SNORD11B, NOP58, IFT54, MIR2355, SPATA3-AS1, ZNF142, ADAM8, ZNF876P, GRXCR1, SNORD70,
ATPSCKMT, SLC4A3, ZNF732, MAP3K19, FYB1, PLEKHM3, MIR202, INHA, CARD6, ADAMTS12, MIR4775, FZD5, CCNYL1, ZBTB35, VENTX, SHISA3, METTL21A, UTF1, SGPP2, CXCR1, MGAT5, PGM2, STAM2, ZNF778, COPS8,
STK11IP, ZCCHC4, CD28, SATB2, VWC2L, FAM117B, ICOS, BMPR2, ALOX12P2, MLPH, LRRFIP1, RNF25, BCS1L, SEMA5A, LIMCH1, LOC401177, FLJ32955, AP1S3, WDFY1, FASTKD3, CPO, KCNH7, SCG2, NICOL1, LOC100506827,
ARAP2, PACRGL, LOC729506, CCL20, SLC19A4P, SPP2, UNC80, LANCL1, CLRN3, DNAJC21, MIR1302-4, VWC2L-IT1, TMEM163, SPMAP2L, SMARCAL1, MROH2B, UBE2F-SCLY, SNORD123, SNHG18, C5orf22, LINC01164, AGXT2, SUB1, SPHKAP, UBE2F,
SATB2-AS1, RUFY4, EXOC1, DROSHA, CXCR2P1, FGFR3, RPL37A, LOC100507554, SLC19A3, SCLY, RAMP1, LOC440934, LOC151174, ANKRD11, CCDC140, NIM1K, SPRN, ZNF511, LOC654841, C2orf80, RPRM, GPD2, MIR4458HG, CRACD, MIR4279,
PABPN1L, SGO2, MIR4458, MTRR, GLRX3, SELENOP, CCDC152, PDS5A, DAW1, GCA, FAP, SERPINE2, IFIH1, C10orf143, CAPSL, MIR4636, RELL1, TBC1D1, TMEM169, GALNS, GCG, C7, GNPDA2, RAD1, BRIX1,
YIPF7, UGT3A1, GUF1, RBM47, CORIN, IGFBP2, SLBP, TMEM129, MYL1, HOPX, MIR4802, KLHL30, MRFAP1L1, BLOC1S4, S100P, C2orf69, TYW5, DPP4, CPLANE1, ERFE, RHOH, MTG1, MAIP1, MIR3679, FZD7,
IGFBP5, LOC644145, CXCR2, LOC100144595, WDR70, COL6A3, TTC28, PAX3, MARCHF11, LOC401176, LOC100287036, ESPNL, COMMD8, GOLPH3, CCNT2, NR4A2, ILKAP, HNMT, TNP1, LOC100507443, DTHD1, CCNT2-AS1, NUP155, TRAPPC2L, PECR,
CTAGE7P, LRRC66, MKI67, LOC400553, KCTD18, SPATA18, SGCB, CXCR4, MIR580, LMBRD2, LOC100506406, DCUN1D4, CRYGB, CRYGC, CRYGD, APBB2, MOGAT1, MREG, CALY, ACMSD, PGCKA1, BANP, RPE, TTC23L, FTCDNL1,
KANSL1L, ACADL, NWD2, LOC100508631, TNS1, LOC340113, CDT1, CASP8, UGT3A2, TACC3, LOC100506578, MIR4776-2, MIR4776-1, ACSF3, TBR1, MFF, MIR3199-1, MIR3199-2, LOC100652824, FARSB, NSUN7, PTTG2, ERMN, GALNT5, ATP10D,
CRYGA, LOC285692, NFXL1, CNGA1, UCHL1, MIR5590, APRT, ACVR1C, SLC4A10, RBM44, MIR1255B1, GGT8P, CWH43, TAS2R1, LINC00607, IL7R, NMU, SUMO1, OCIAD2, FAM133DP, TTC28-AS1, RFC1, LINC01123, SPATS2L, PSMD14,
SKP2, LIMS3-LOC440895, LIMS3, RGPD5, LOC440895, LOC100506563, PITPNB, LOC100289034, MIR4267, MIR4436B2, MIR4436B1, ACVR1, CHRNA9, ACSL3, ZAR1, CASP10, IKZF2, GABRB1, SLC10A4, SPRNP1, LINC00304, FRYL, KLF3-AS1, MIR3944, ECHS1,
PAOX, CCDC91, YY1P2, MIR4268, CDK15, ORC2, FIGN, CHEK2, PKP4, RAB17, FUOM, PRAP1, CYTIP, TANK, MIR887, TMEM156, TARS1, LHFPL7, RAI14, LOC442132, FLACC1, SMIM14, ACTR3BP2, XIRP2, KLHL5,
LOC400558, SCN9A, KCNE4, LOC729164, MIR4266, SEPTIN10, CCDC148, TRAK2, WDR19, MIR5591, UGDH-AS1, DNAH7, TLR10, TLR1, FAM114A1, TLR6, MIR574, AOX1, LY75-CD302, NIPAL1, SOWAHC, TM4SF20, KLF3, MIR548F2, ALS2,
BAZ2B, TTN-AS1, BUB1, OCIAD1, RBMS1, MIR4801, FBXL7, PRLH, NXPH2, SPOPL, LY75, MIR4785, SLC39A10, LINC00477, UBE2K, SLC22A31, LOC401127, CDH15, LIMS4, LINC01106, LOC100288570, RGPD6, C12orf71, KLB, SPEF2,
FPGT-TNNI3K, UPP2, NIF3L1, LOC643072, PPIL3, ITGB6, HYCC2, CERS6, TNNI3K, SLAIN2, ABCB11, MPP4, CFLAR, CCDC148-AS1, UGDH, GRK3, SNORD68, RPL13, DHRS9, RPL9, CFLAR-AS1, PLCL1, ZNF469, STRADB, TANC1,
RFTN2, SCN7A, MIR4774, ACOXL, PCGEM1, NDUFB3, FASTKD1, ANKRD44, PMS1, MALL, NEGR1, GTF3C3, MED21, MARS2, SF3B1, PPIG, CFAP210, PHOSPHO2, VAV2, BCL2L11, TXK, HMCN1, CATSPERT, TMEM237, LOC100128531,
LIAS, CD302, LINC01124, CCDC150, LOC100130452, MIR933, ATP5MC3, SPG7, CLK1, MOB4, HSPE1-MOB4, HSPD1, HSPE1, COQ10B, OSGEPL1, C2orf66, MARCHF7, TEC, KIAA1671, IL17C, DAB2, ORMDL1, GLIS1, PGAP1, PLA2R1,
CYBA, SP5, KLHL41, FGFR1OP2, BBS5, MIR920, WDSUB1, TTN, C9, GAD1, LOC400997, LRP2, STK39, PHOSPHO2-KLHL23, RNU6-31P, ERICH3, SLC1A3, FBXO31, TM7SF3, BZW1, BOLL, LOC729915, B3GALT1, CERS6-AS1, HECW2,
ZC3H18, SCN1A, HSCB, G6PC2, SPC25, SSB, METTL5, MIR5189, GORASP2, TLK1, DAPL1, LOC100129215, GULP1, MIR4722, KLHL23, ZFPM1, LOC100507334, MVD, EXOC6B, NCKAP5, ERICH2, STK38L, TTC21B-AS1, TTC21B, LOC100506124,
YIPF1, MIR4435-2, STK17B, NDC1, HS6ST3, LMNTD1, MIR4435-2HG, LRRIQ3, INTS13, NEGR1-IT1, LOC100289580, SCN2A, MAP1LC3B, SNAI3-AS1, LOC100128130, NOSTRIN, LRRTM4, ANKAR, PIEZO1, CTU2, DIRC1, UBR3, MTMR3, CCDC117, CSRNP3,
ATF2, ASNSD1, MTLN, LHX8, MN1, XBP1, ZCCHC14, SSBP3, FPGT, NPHP1, GALNT3, MYO18B, SLC38A11, SNAI3, CPNE7, WWOX, MYO3B, AQR, ZNF770, ST6GALNAC4, DPM2, PIP5KL1, RNF166, CRYZ, LOC339059,
SCN3A, CRYBB3, ASCC2, TYW3, C2orf81, DCTN1, DCTN1-AS1, WDR54, HMGA1P8, HORMAD2, LOC340107, COBLL1, TLE4, MIR561, SURF2, SURF4, NADK2, DIO1, MSTN, OSM, MROH7-TTC4, KLHDC4, OLFM1, STKLD1, SNORA70F,
MROH7, SNAR-H, RTKN, AOX2P, COL5A1, CRYBB2, SLC1A7, CASTOR1, RXRA, MIR5093, LOC727710, INO80B-WBP1, WBP1, MOGS, MRPL53, INO80B, LINC00311, EEIG1, FOXC2, RPL7A, SURF1, SNORD36A, SNORD36C, SNORD36B, SNORD24,
TMEFF2, ZNF638-IT1, ZNF638, FBXO41, SGSM1, LIF, MED22, TRABD2B, SLC4A5, ST6GALNAC6, ZRANB2-DT, RAD51D, RFFL, RAD51L3-RFFL, ZNF804A, REXO4, GRB14, CCDC142, RMND5A, DPEP1, IFT25, CALCRL, CHMP1A, HPS4, RANBP3L, DNAH5,
METTL8, CTNNA2, MTHFSD, FAM151A, FLJ30679, RNF103-CHMP3, LOC100507657, SMYD5, PRADC1, RNU6ATAC, ASPHD2, CACFD1, TFPI, CCT7, ACOT11, ADAMTS13, GSTTP2, SSBP3-AS1, CHMP3, RNF103, CABIN1, LRRC42, SMC5-DT, LBX2, PCGF1,
LBX2-AS1, TTC31, PJVK, PLEKHA3, FKBP7, PRPF38A, MIR4669, ZNRF3, ORC1, NABP1, LOC100507140, CHN1, MAMDC2-AS1, CERKL, FOXL1, TFIP11, LOC100507599, EVX2, FCN1, NIPSNAP1, CYLC2, FAM95A, SRRD, FSIP2, PDK1,
COL11A1, LIG3, SRSF11, LRRC40, WDR5, TUT4, LOC100506532, CCDC141, EMC8, CAVIN2, GSE1, MAMDC2, SESTD1, SMC5, CC2D1B, SUSD2, HIBCH, CLMB, ITGA6

Gene set: NCI-H2009
